Organism: Homo sapiens
Source: Gene Ontology annotations
Aspect: biological process
Further genes annotated only to more specific terms: 1178
Evidence codes: IMP mutant phenotype; ISS sequence or structural similarity

Genes annotated directly (2):
- KCNU1 (potassium calcium-activated channel subfamily U member 1): involved in, IMP PMID:34980136; IMP PMID:35551387
- PCSK4 (proprotein convertase subtilisin/kexin type 4): involved in, ISS

GO term: reproductive process
A biological process that directly contributes to the process of producing new individuals by one or two organisms. The new individuals inherit some proportion of their genetic material from the parent or parents.
Identifier: GO:0022414
Parent terms: is a biological_process
Child terms with annotated genes: developmental process involved in reproduction (732); acrosome reaction (22); embryo implantation (29); fertilization (120); sexual reproduction (814); ovulation cycle process (29); multi-organism reproductive process (139); multicellular organismal reproductive process (726); meiotic cell cycle (214); positive regulation of flagellated sperm motility involved in capacitation (3); sperm motility (206); meiotic cell cycle process (174)
